Gene set: Human adenovirus 41 IVa2
Species: Homo sapiens
Database: Enrichr library Virus-Host PPI P-HIPSTer 2020
Set type: human proteins that interact, or are predicted to interact, with a virus or viral protein
Resource: http://phipster.org/

Genes (58):
ABCA1, ABCA10, ABCA12, ABCA2, ABCA3, ABCA5, ABCA6, ABCA7, ABCA8, ABCA9, ABCB11, ABCB4, ABCC10, ABCC11, ABCC12, ABCC2, ABCC3, ABCC6, ABCC8, ABCC9, ABCD2, ABCE1, ABCG2, ABCG4, ABCG5,
ABCG8, AK9, ATM, BRCA1, CDK2, CFTR, CSNK2A1, CTNNB1, ESR1, EZR, GRB2, MSN, OPA1, RAD23B, SFN, SRC, STAT1, STAT3, TAP1, TAP2, TARS1, TERF1, TERF2, TK1, UBC,
UBD, VCP, YWHAB, YWHAE, YWHAG, YWHAH, YWHAQ, YWHAZ
